Organism: Homo sapiens
Source: MSigDB 2026.2.Hs, GO biological process

Members (9):
AKT1 AKT2 ERBB4 FOXB1 ID2 IRF6 LATS1 LBH ZNF703

Gene set: GOBP_MAMMARY_GLAND_EPITHELIAL_CELL_DIFFERENTIATION
mammary gland epithelial cell differentiation
Exact source: GO:0060644
